# X-linked dominant chondrodysplasia punctata

Organism: Homo sapiens
Source: Orphanet rare diseases and associated genes

A rare genodermatosis disease with great phenotypic variation and characterized most commonly by ichthyosis following the lines of Blaschko, chondrodysplasia punctata (CDP), asymmetric shortening of the limbs, cataracts and short stature.

Associated genes (1):
- EBP (EBP cholestenol delta-isomerase): disease-causing germline mutation(s) (loss of function), PMID:21634086

Identifier: ORPHA:35173
Parent terms: is a Sterol biosynthesis disorder; is a Non-rhizomelic chondrodysplasia punctata; is a X-linked ichthyosis syndrome; is a Musculoskeletal disease with cataract
